Organism: Mus musculus
Source: Mouse Genome Informatics, Mammalian Phenotype annotations of single-gene genotypes
Further genes annotated only to more specific terms: 715

Genes whose perturbation gives this phenotype (204):
- Daam2 (dishevelled associated activator of morphogenesis 2): Daam2<tm1a(KOMP)Wtsi>/Daam2<tm1a(KOMP)Wtsi>
- Ccnd2: Ccnd2<tm1b(KOMP)Mbp>/Ccnd2<tm1b(KOMP)Mbp>
- Cdc42: Cdc42<tm1b(EUCOMM)Hmgu>/Cdc42<+>
- Klk15: Klk15<em1(IMPC)Ccpcz>/Klk15<em1(IMPC)Ccpcz>
- Anxa1: Anxa1<tm1Rjf>/Anxa1<tm1Rjf> PMID:17405164
- Pnisr: Pnisr<em1(IMPC)Ccpcz>/Pnisr<+>
- Stk36: Stk36<tm1Fjs>/Stk36<tm1Fjs> PMID:16055717
- pc: pc/pc
- Ptch1: Ptch1<dl>/Ptch1<dl> PMID:23897749
- Nek1: Nek1<em1(IMPC)Bay>/Nek1<em1(IMPC)Bay>
- Dnmt3b: Dnmt3b<tm1.1Ics>/Dnmt3b<tm2.1Ics> PMID:20439742
- Rpl38: Rpl38<Rbt>/Rpl38<+> PMID:8995757
- Slc25a1: Slc25a1<tm1b(EUCOMM)Wtsi>/Slc25a1<tm1b(EUCOMM)Wtsi>
- E330023G01Rik: E330023G01Rik<Tn(pb-Act-RFP)1.1Zhu>/E330023G01Rik<Tn(pb-Act-RFP)1.1Zhu> PMID:24565867
- Slx4: Slx4<tm1a(EUCOMM)Wtsi>/Slx4<tm1a(EUCOMM)Wtsi> PMID:21240276; Slx4<tm1a(EUCOMM)Wtsi>/Slx4<tm1a(EUCOMM)Wtsi>
- Foxi3: Foxi3<em1Ybz>/Foxi3<em1Ybz> PMID:37041148
- Phip: Phip<em1(IMPC)Tcp>/Phip<+>
- Slc25a21: Slc25a21<tm1a(KOMP)Wtsi>/Slc25a21<tm1a(KOMP)Wtsi>
- Mgrn1: Mgrn1<em1(IMPC)Tcp>/Mgrn1<em1(IMPC)Tcp>
- Cdk5rap2: Cdk5rap2<tm1a(EUCOMM)Wtsi>/Cdk5rap2<tm1a(EUCOMM)Wtsi>
- Msx1: Msx1<tm1Rilm>/Msx1<tm1Rilm> PMID:7914451; Msx1<tm1Bero>/Msx1<tm1Bero> PMID:9256350
- Os9: Os9<tm1a(EUCOMM)Wtsi>/Os9<tm1a(EUCOMM)Wtsi>
- Dlx1as: Dlx1as<tm1.1Tlu>/Dlx1as<tm1.1Tlu> PMID:23415800
- Prtg (protogenin): Prtg<tm1.1Mjfn>/Prtg<tm1.1Mjfn> PMID:23744351
- Foxg1: Foxg1<tm1M>/Foxg1<tm1M> PMID:7605629
- Mmp2 (matrix metallopeptidase 2): Mmp2<tm1Ito>/Mmp2<tm1Ito> PMID:17400654
- Irf6: Irf6<Gt(OST398253)Lex>/Irf6<Gt(OST398253)Lex> PMID:17041601
- Dnm3os: Dnm3os<tm1Tkk>/Dnm3os<tm1Tkk> PMID:18985749
- Prkg2 (protein kinase, cGMP-dependent, type II): Prkg2<tm1Pfe>/Prkg2<tm1Pfe> PMID:8953039
- Ccd: Ccd/Ccd<+> PMID:8270769
- Shh (sonic hedgehog signaling molecule): Shh<Dsh>/Shh<+> PMID:8270769
- Ifitm5: Ifitm5<tm1Nha>/Ifitm5<tm1Nha> PMID:20838829
- Cbfb: Cbfb<tm2.1Spe>/Cbfb<tm2.1Spe> PMID:16940420; Cbfb<tm1Spe>/Cbfb<tm2.1Spe> PMID:16940420
- Hbs1l: Hbs1l<tm1a(KOMP)Wtsi>/Hbs1l<tm1a(KOMP)Wtsi>
- b2b1060Clo: b2b1060Clo/b2b1060Clo
- Nsun2: Nsun2<tm1a(EUCOMM)Wtsi>/Nsun2<tm1a(EUCOMM)Wtsi>; Nsun2<tm1a(EUCOMM)Wtsi>/Nsun2<tm1a(EUCOMM)Wtsi> PMID:24652767
- Slc4a4: Slc4a4<tm1Ges>/Slc4a4<tm1Ges> PMID:17192275
- Ltbp3: Ltbp3<tm1Bdvc>/Ltbp3<tm1Bdvc> PMID:12379497; Ltbp3<em1(IMPC)Ccpcz>/Ltbp3<em1(IMPC)Ccpcz>
- Miga2: Miga2<tm1a(KOMP)Wtsi>/Miga2<tm1a(KOMP)Wtsi>
- Wnt9a: Wnt9a<tm1.1Chha>/Wnt9a<tm1.1Chha> PMID:16818445; Wnt9a<tm2Chha>/Wnt9a<tm2Chha> PMID:16818445
- Suco: Suco<Gt(KST050)Byg>/Suco<Gt(KST050)Byg> PMID:20440000
- Lztr1: Lztr1<tm1a(EUCOMM)Wtsi>/Lztr1<+>; Lztr1<em2Tumg>/Lztr1<+> PMID:39352760
- Otub1: Otub1<tm1b(EUCOMM)Hmgu>/Otub1<+>
- Cdk4: Cdk4<tm1b(NCOM)Mfgc>/Cdk4<+>
- Mut921: Mut921/Mut921<+>
- Thpo: Thpo<tm1.1(KOMP)Vlcg>/Thpo<tm1.1(KOMP)Vlcg>
- Lmnb1: Lmnb1<Gt(XA130)Byg>/Lmnb1<Gt(XA130)Byg> PMID:15232008; Lmnb1<tm2Sgy>/Lmnb1<tm2Sgy> PMID:23650370
- Pcm1: Pcm1<em1(IMPC)Tcp>/Pcm1<em1(IMPC)Tcp>
- Lmna: Lmna<tm1Lgf>/Lmna<tm1Lgf> PMID:16862216; Lmna<Dhe>/Lmna<Dhe> PMID:20376364
- sho: sho/sho PMID:13893329
- Ide: Ide<tm1a(EUCOMM)Wtsi>/Ide<tm1a(EUCOMM)Wtsi>
- Nabp2: Nabp2<tm1.2Nfel>/Nabp2<tm1.2Nfel> PMID:22940690
- Ror2: Ror2<tm1Ymi>/Ror2<tm1Ymi> PMID:14745966
- Smoc1: Smoc1<tm1b(EUCOMM)Wtsi>/Smoc1<tm1b(EUCOMM)Wtsi>
- Sypl1: Sypl1<tm1b(KOMP)Wtsi>/Sypl1<tm1b(KOMP)Wtsi>
- Thrb: Thrb<tm1.1Syc>/Thrb<tm1.1Syc> PMID:12677005
- Ambra1: Ambra1<em1(IMPC)Bay>/Ambra1<em1(IMPC)Bay>
- Ift80: Ift80<Gt(AN0245)Wtsi>/Ift80<Gt(AN0245)Wtsi> PMID:21227999
- Runx3: Runx3<tm1Yg>/Runx3<tm1Yg> PMID:25605327
- Pgap1: Pgap1<oto>/Pgap1<oto> PMID:4019727; Pgap1<m1Nisw>/Pgap1<m1Nisw> PMID:23213481
- Trex1: Trex1<em1(IMPC)Ccpcz>/Trex1<+>
- Kptn: Kptn<tm1a(EUCOMM)Wtsi>/Kptn<tm1a(EUCOMM)Wtsi> PMID:37437211
- Hydin: Hydin<hy3>/Hydin<hy3> PMID:4784576
- Col18a1: Col18a1<tm1Hms>/Col18a1<tm1Hms> PMID:15254016
- Trabd2b: Trabd2b<em2(IMPC)Ccpcz>/Trabd2b<em2(IMPC)Ccpcz>
- Chuk: Chuk<tm1Mka>/Chuk<tm1Mka> PMID:10195896
- Otx1: Otx1<tm1Sia>/Otx1<tm1Sia> PMID:9077465
- Gli3: Gli3<Xt-J>/Gli3<Xt-J> PMID:9006072; Gli3<Xt>/Gli3<Xt> PMID:6049666
- Col1a1: Col1a1<tm1.1Jcm>/Col1a1<+> PMID:10608859
- Gnl1: Gnl1<em1(IMPC)Tcp>/Gnl1<em1(IMPC)Tcp>
- Nkx3-2: Nkx3-2<tm1.1Tlu>/Nkx3-2<tm1.1Tlu> PMID:10572046; Nkx3-2<tm1Tlu>/Nkx3-2<tm1Tlu> PMID:10572046
- Ccdc57 (coiled-coil domain containing 57): Ccdc57<tm1a(EUCOMM)Wtsi>/Ccdc57<tm1a(EUCOMM)Wtsi>
- Cpap: Cpap<tm1a(EUCOMM)Wtsi>/Cpap<tm1a(EUCOMM)Wtsi>
- Ssbp3: Ssbp3<Tg(SOD1)1Hssk>/Ssbp3<Tg(SOD1)1Hssk> PMID:15857913; Ssbp3<Gt(XB276)Byg>/Ssbp3<Gt(XB276)Byg> PMID:16864769
- Mthfd2: Mthfd2<tm1b(EUCOMM)Wtsi>/Mthfd2<tm1b(EUCOMM)Wtsi>
- Runx2: Runx2<tm1Ldq>/Runx2<tm1Ldq> PMID:15007057; Runx2<tm1Mjo>/Runx2<tm1Mjo> PMID:9182764; Runx2<em1(IMPC)Rbrc>/Runx2<+>
- Memo1 (mediator of cell motility 1): Memo1<m1Will>/Memo1<m1Will> PMID:26746790
- Hat1 (histone aminotransferase 1): Hat1<tm1.1Mrpa>/Hat1<tm1.1Mrpa> PMID:23754951
- Hoxa2: Hoxa2<tm1Mrc>/Hoxa2<tm1Mrc> PMID:10529419
- Iac: Iac/Iac<+> PMID:7035547
- Sik3: Sik3<tm1a(EUCOMM)Hmgu>/Sik3<tm1a(EUCOMM)Hmgu>
- Pign: Pign<m1Nisw>/Pign<m1Nisw> PMID:23213481
- Fam120c: Fam120c<em1(IMPC)Ccpcz>/Y
- Eya1: Eya1<tm1Rilm>/Eya1<tm1Rilm> PMID:10471511
- Spred1: Spred1<em1(IMPC)Ccpcz>/Spred1<em1(IMPC)Ccpcz>
- st: st/st PMID:16577598
- Fgfr3: Fgfr3<tm2Wei>/Fgfr3<+> PMID:10200283; Fgfr3<tm3.1Cxd>/Fgfr3<tm3.1Cxd> PMID:10587515; Fgfr3<tm3.1Cxd>/Fgfr3<+> PMID:10587515; 6 more
- Tfap2a: Tfap2a<tm1Will>/Tfap2a<tm1Will> PMID:8622766; Tfap2a<tm1Jae>/Tfap2a<tm1Jae> PMID:8622765; Tfap2a<tm1Jae>/Tfap2a<+> PMID:11967920
- Ank: Ank<tm1.1Kng>/Ank<tm1.1Kng> PMID:17186460
- Ctnnb1: Ctnnb1<tm1.2Wvv>/Ctnnb1<tm1.2Wvv> PMID:21307168
- Ttc28: Ttc28<tm1b(EUCOMM)Hmgu>/Ttc28<tm1b(EUCOMM)Hmgu>
- Wdr19: Wdr19<twto>/Wdr19<twto> PMID:22228095
- Bmper: Bmper<tm1Ysas>/Bmper<tm1Ysas> PMID:17035289; Bmper<tm2Ysas>/Bmper<tm2Ysas> PMID:17035289
- Npr2 (natriuretic peptide receptor 2): Npr2<tm1Gar>/Npr2<tm1Gar> PMID:15572448
- Hcfc1: Hcfc1<em1Poche>/Y PMID:35013307
- Mettl5: Mettl5<em1(IMPC)Hmgu>/Mettl5<em1(IMPC)Hmgu>
- Mut1264: Mut1264/Mut1264<+>
- Jam3: Jam3<tm1Rha>/Jam3<tm1Rha> PMID:23029139
- bt3: bt3/bt3
- Kras (Kras proto-oncogene, GTPase): Kras<tm4.1Bbd>/Kras<tm4.1Bbd> PMID:25359213
- Gja1: Gja1<M1Jrt>/Gja1<+> PMID:16155213; Gja1<tm1Kdr>/Gja1<tm1Kdr> PMID:11076975
- Eml1: Eml1<heco>/Eml1<heco> PMID:18562329
- Lama2: Lama2<dy-2J>/Lama2<dy-2J> PMID:17459142; Lama2<dy>/Lama2<dy> PMID:17459142
- Twist1: Twist1<em1(IMPC)Rbrc>/Twist1<+>
- Fbn2: Fbn2<em1(IMPC)Rbrc>/Fbn2<em1(IMPC)Rbrc>
- Axin2: Axin2<tm1Wbm>/Axin2<tm1Wbm> PMID:15790973
- Hsp90aa1: Hsp90aa1<tm1(KOMP)Wtsi>/Hsp90aa1<tm1(KOMP)Wtsi>
- Ednra (endothelin receptor type A): Ednra<m1Mhda>/Ednra<+> PMID:27671791; Ednra<m1Mhda>/Ednra<m1Mhda> PMID:27671791
- Tmco1 (transmembrane and coiled-coil domains 1): Tmco1<em1Smoc>/Tmco1<em1Smoc> PMID:27212239
- Bnip2: Bnip2<tm1b(EUCOMM)Wtsi>/Bnip2<tm1b(EUCOMM)Wtsi>
- Cnpy2: Cnpy2<em1(IMPC)Wtsi>/Cnpy2<em1(IMPC)Wtsi>
- 4933402N03Rik (RIKEN cDNA 4933402N03 gene): 4933402N03Rik<tm2a(KOMP)Wtsi>/4933402N03Rik<tm2a(KOMP)Wtsi>
- Kat6b (K(lysine) acetyltransferase 6B): Kat6b<Gt(pKC199)1Pgr>/Kat6b<Gt(pKC199)1Pgr> PMID:10821753
- Sra1: Sra1<tm1b(EUCOMM)Hmgu>/Sra1<tm1b(EUCOMM)Hmgu>
- Mmp14: Mmp14<tm1Hbh>/Mmp14<tm1Hbh> PMID:10520996; Mmp14<tm1Ktry>/Mmp14<tm1Ktry> PMID:10737763
- Xpnpep1: Xpnpep1<tm1a(KOMP)Wtsi>/Xpnpep1<tm1a(KOMP)Wtsi>
- Pfas: Pfas<Sofa>/Pfas<+> PMID:26234751; Pfas<Sofa-2J>/Pfas<+> PMID:26234751; Pfas<Sofa-3J>/Pfas<+> PMID:26234751; 2 more
- Ddr2: Ddr2<tm1Kln>/Ddr2<tm1Kln> PMID:17658952; Ddr2<tm1.1(cre/Esr1*)Rcow>/Ddr2<tm1.1(cre/Esr1*)Rcow> PMID:24993042
- Cdo1: Cdo1<tm1.1Mhst>/Cdo1<tm1.1Mhst> PMID:21693692
- Rnf168: Rnf168<tm2b(EUCOMM)Hmgu>/Rnf168<tm2b(EUCOMM)Hmgu>
- Apaf1: Apaf1<fog>/Apaf1<fog> PMID:9216040
- Prrx1: Prrx1<tm1Jfm>/Prrx1<tm1Tex> PMID:9876178
- Pax9: Pax9<tm1Rbal>/Pax9<tm1Rbal> PMID:9732271
- Dll3: Dll3<pu>/Dll3<pu>
- Duoxa2: Duoxa2<tm1b(KOMP)Wtsi>/Duoxa2<tm1b(KOMP)Wtsi>
- Six3: Six3<tm1Gco>/Six3<tm1Gco> PMID:12569128
- Grhl2: Grhl2<m1Nisw>/Grhl2<m1Nisw> PMID:21377456
- Golph3: Golph3<em1(IMPC)Tcp>/Golph3<em1(IMPC)Tcp>
- Vax1: Vax1<tm1Pgr>/Vax1<tm1Pgr> PMID:28771384
- Nisch: Nisch<tm1b(EUCOMM)Hmgu>/Nisch<tm1b(EUCOMM)Hmgu>
- Klk11: Klk11<em1(IMPC)Ccpcz>/Klk11<em1(IMPC)Ccpcz>
- Bmp5: Bmp5<se>/Bmp5<se> PMID:7710253; Bmp5<cfe-se7J>/Bmp5<cfe-se7J>
- Tbx1 (T-box 1): Tbx1<tm1Pa>/Tbx1<tm1Pa> PMID:11242110
- Itgb1bp1: Itgb1bp1<tm1Ref>/Itgb1bp1<tm1Ref> PMID:17567669
- Ndst1: Ndst1<tm1.1Grob>/Ndst1<tm1.1Grob> PMID:16020517
- Pth: Pth<tm1Dgo>/Pth<tm1Dgo> PMID:11994406
- Brd4: Brd4<tm1b(EUCOMM)Wtsi>/Brd4<+>
- Exoc3l2: Exoc3l2<tm1a(KOMP)Wtsi>/Exoc3l2<tm1a(KOMP)Wtsi>
- Bbx: Bbx<tm1a(EUCOMM)Wtsi>/Bbx<tm1a(EUCOMM)Wtsi>
- Nxn: Nxn<tm1b(EUCOMM)Wtsi>/Nxn<+>
- Psip1: Psip1<Gt(betageo)1Hgs>/Psip1<Gt(betageo)1Hgs> PMID:16980622
- Foxh1: Foxh1<b2b2662Clo>/Foxh1<b2b2662Clo>
- Cyb561 (cytochrome b-561): Cyb561<tm1b(EUCOMM)Wtsi>/Cyb561<tm1b(EUCOMM)Wtsi>
- Dnase1l2: Dnase1l2<tm1.1(KOMP)Wtsi>/Dnase1l2<tm1.1(KOMP)Wtsi>
- Trim71: Trim71<em1Ktka>/Trim71<+> PMID:35379995
- Setd5: Setd5<tm1a(EUCOMM)Wtsi>/Setd5<+>
- Rgsc756: Rgsc756/Rgsc756<+>
- Nfe2: Nfe2<em1(IMPC)Ccpcz>/Nfe2<+>
- Ism1: Ism1<em1(IMPC)Ccpcz>/Ism1<em1(IMPC)Ccpcz>
- Cep55: Cep55<tm1a(EUCOMM)Hmgu>/Cep55<tm1a(EUCOMM)Hmgu> PMID:32269212
- Sp3: Sp3<tm1Sus>/Sp3<tm1Sus> PMID:11472836
- Mfsd12: Mfsd12<gr>/Mfsd12<gr>
- Lbr: Lbr<em1(IMPC)Tcp>/Lbr<em1(IMPC)Tcp>
- Rpgrip1l: Rpgrip1l<tm1Urt>/Rpgrip1l<tm1Urt> PMID:17558409
- Ogt: Ogt<em1Dvaa>/Y PMID:38566589
- Satb2: Satb2<tm1Rug>/Satb2<tm1Rug> PMID:16751105
- Gy: Gy/Y PMID:1962291
- Dusp6: Dusp6<tm1Sms>/Dusp6<tm1Sms> PMID:17164422; Dusp6<tm1Sms>/Dusp6<+> PMID:17164422
- Pthlh: Pthlh<tm1a(KOMP)Wtsi>/Pthlh<+>
- Tcof1 (treacle ribosome biogenesis factor 1): Tcof1<tm1Mjd>/Tcof1<+> PMID:10888597
- Col2a1: Col2a1<tm1Dshh>/Col2a1<tm1Dshh> PMID:24475193
- Fbln1: Fbln1<Gt(XST011)Byg>/Fbln1<Gt(XST011)Byg> PMID:18538758
- Ctnnbip1: Ctnnbip1<tm1Taki>/Ctnnbip1<tm1Taki> PMID:15148409
- Lrp6: Lrp6<Cd>/Lrp6<Cd>
- Bmp7: Bmp7<tm1Rob>/Bmp7<tm1Rob> PMID:7590254; Bmp7<tm1.2Dgra>/Bmp7<tm1.2Dgra> PMID:19127565
- Rhobtb3: Rhobtb3<tm1a(KOMP)Wtsi>/Rhobtb3<tm1a(KOMP)Wtsi>
- Tmem107: Tmem107<tm1Lex>/Tmem107<tm1Lex> PMID:28954202
- Sla2: Sla2<em1(IMPC)Ccpcz>/Sla2<em1(IMPC)Ccpcz>
- Dlx2: Dlx2<tm1Jlr>/Dlx2<tm1Jlr> PMID:9187081
- Hspg2: Hspg2<tm1Nid>/Hspg2<tm1Nid> PMID:10545953; Hspg2<tm1Ref>/Hspg2<tm1Ref> PMID:10579729
- Tent5a: Tent5a<em1(IMPC)Ccpcz>/Tent5a<em1(IMPC)Ccpcz>
- Ltbp1: Ltbp1<tm1Rawe>/Ltbp1<tm1Rawe> PMID:17950478; Ltbp1<tm1a(EUCOMM)Wtsi>/Ltbp1<tm1a(EUCOMM)Wtsi>
- Hras (Hras proto-oncogene, GTPase): Hras<tm2Xbr>/Hras<tm2Xbr> PMID:18483625
- Fgfr2: Fgfr2<tm1Schl>/Fgfr2<+> PMID:17132737; Fgfr2<m1Sgg>/Fgfr2<m1Sgg> PMID:20503384; Fgfr2<tm3.1Cxd>/Fgfr2<+> PMID:18242159
- Gmds: Gmds<tm1a(KOMP)Wtsi>/Gmds<tm1a(KOMP)Wtsi>
- Xrcc5: Xrcc5<em1(IMPC)Ccpcz>/Xrcc5<em1(IMPC)Ccpcz>
- Ids: Ids<tm1Muen>/Y PMID:16505002; Ids<tm1Muen>/Y PMID:17876721
- Enpp1: Enpp1<em1(IMPC)Ccpcz>/Enpp1<em1(IMPC)Ccpcz>
- Cyp27b1: Cyp27b1<tm1b(EUCOMM)Hmgu>/Cyp27b1<tm1b(EUCOMM)Hmgu>
- Slc38a10: Slc38a10<tm1a(EUCOMM)Wtsi>/Slc38a10<tm1a(EUCOMM)Wtsi>
- Gkn1: Gkn1<tm1.1(KOMP)Vlcg>/Gkn1<tm1.1(KOMP)Vlcg>
- Tmem132a: Tmem132a<tm1b(KOMP)Wtsi>/Tmem132a<tm1b(KOMP)Wtsi>
- Hhat: Hhat<Tg(TFAP2A-cre)1Will>/Hhat<Tg(TFAP2A-cre)1Will> PMID:23055936
- Cgrrf1: Cgrrf1<tm1b(KOMP)Wtsi>/Cgrrf1<tm1b(KOMP)Wtsi>
- Fanca: Fanca<tm1.1Wong>/Fanca<tm1.1Wong> PMID:12913077; Fanca<tm1Wong>/Fanca<tm1Wong> PMID:12913077
- Otx2: Otx2<tm1Sia>/Otx2<+> PMID:7590242; Otx2<tm1Sia>/Otx2<tm4Sia> PMID:11820816
- Col11a2: Col11a2<tm1Mne>/Col11a2<tm1Mne> PMID:11668593
- Myh10: Myh10<b2b2437Clo>/Myh10<b2b2437Clo>
- Rgma: Rgma<tm1Arbr>/Rgma<tm1Arbr> PMID:14749425
- Stra6: Stra6<tm1Jvli>/Stra6<tm1Jvli> PMID:24852372
- Trip6: Trip6<tm1b(EUCOMM)Hmgu>/Trip6<tm1b(EUCOMM)Hmgu>
- Dlx5: Dlx5<tm1Jlr>/Dlx5<tm1Jlr> PMID:10433912; Dlx5<tm1Levi>/Dlx5<tm1Levi> PMID:10433909
- Sox11: Sox11<tm1.2Vlf>/Sox11<tm1.2Vlf> PMID:20596238
- Ddr1: Ddr1<tm1Wfv>/Ddr1<tm1Wfv> PMID:17658952
- Lrig3: Lrig3<em1(IMPC)Ccpcz>/Lrig3<em1(IMPC)Ccpcz>
- Kat14: Kat14<tm1a(KOMP)Wtsi>/Kat14<tm1a(KOMP)Wtsi>; Kat14<tm1a(KOMP)Wtsi>/Kat14<tm1a(KOMP)Wtsi> PMID:24652767
- Agap1: Agap1<tm1a(EUCOMM)Wtsi>/Agap1<tm1a(EUCOMM)Wtsi>
- Htt: Htt<tm7Mem>/Htt<tm7Mem> PMID:9398841
- Eps8l3: Eps8l3<tm1b(KOMP)Mbp>/Eps8l3<tm1b(KOMP)Mbp>
- Csnk1g3: Csnk1g3<tm1a(EUCOMM)Wtsi>/Csnk1g3<tm1a(EUCOMM)Wtsi>
- Wac: Wac<tm2b(EUCOMM)Wtsi>/Wac<+>
- Phex: Phex<Hyp-Duk>/Y PMID:18289812; Phex<Hyp>/Y PMID:1962291; Phex<Hyp>/Phex<Hyp> PMID:1962291
- exma (exencephaly and severe microphthalmia/anophthalmia): exma/exma<+> PMID:11956759
- Foxn4 (forkhead box N4): Foxn4<em1(IMPC)Ccpcz>/Foxn4<+>

Phenotype: abnormal cranium morphology
any structural anomaly of the bones of the head
Identifier: MP:0000438
Parent terms: is a abnormal craniofacial bone morphology
Child terms with annotated genes: abnormal neurocranium morphology (288); domed cranium (104); cranioschisis (11); abnormal cranial suture morphology (72); acrania (13); abnormal viscerocranium morphology (668); abnormal basicranium morphology (129); abnormal orbit morphology (21); abnormal cranium size (111); ectopic cranial bone (4); abnormal cranial cavity morphology (2); abnormal cranial vertex morphology (1); cranial bossing (5); abnormal cranial foramen morphology (35); abnormal cranial cartilage morphology (50)
